type 2 diabetes mellitus
Homo sapiens, Harmonizome dataset DISEASES Text-mining Gene-Disease Association Evidence Scores

A diabetes mellitus that involves high blood glucose resulting from cells fail to use insulin properly. (Human Disease Ontology, DOID_9352)

Set type: disease
Association: gene-disease associations from automated text-mining of biomedical literature
Measurement: association by text-mining

Genes (510):
INS, DPP4, GCG, INSR, IAPP, ALB, PPARG, LEP, GLP1R, IRS1, APOB, CRP, GCK, GIP, ACE, ADRB3, CAPN10, RETN, COG2, TCF7L2, HBA1, HBA2, HNF1A, SERPINE1, GAD2,
APOA1, IGF1, NAMPT, LAD1, SLC2A2, LPL, RBP4, ABCC8, GHRL, PPARA, IGF2BP2, KCNJ11, IRS2, LPA, IL6, TCF7, PTPN1, CETP, CDKAL1, TNF, SLC30A8, GCGR, GPD2, SOD2, AKT1,
GOT2, SST, SHBG, PYY, PON1, SERPINA12, FGF21, FABP2, GPR119, LEPR, FTO, ZDHHC23, APOE, HNF4A, UCP2, CAT, PLG, NOS3, GPX1, HHEX, AKR1B1, VCAM1, SLC2A1, APOC3, GPX5,
GPX4, SELE, BGLAP, HK2, PTPRN, VWF, GOT1, ITLN1, STK38, UCP3, PPARGC1A, ICAM1, ALLC, RARRES2, FFAR1, PLTP, PDX1, UCP1, MGAM, FOXM1, CCL2, AGT, PCK1, FOXO1, HK1,
APOA2, IGFBP1, IDE, MYDGF, F7, HNF1B, GPR83, EDN1, SIRT1, REN, HSD11B1, RAPGEF4, G6PC1, PPY, DNAH8, ALMS1, PLAT, LIPE, KCNQ1, GGT1, IGFBP3, SLC5A2, PFKM, MTHFR, SREBF1,
ADIPOR1, CCK, TGM4, ABCA1, SLC5A11, PCSK1, PYGL, CCKAR, CFD, PTH, SELP, PLIN1, CYP2C8, PYGB, DLL1, HIRA, GYS1, FABP4, HMGCR, AHSG, B2M, AGER, VPREB1, PPP1R3A, ETV3,
PYGM, ADIPOR2, ACACB, LCAT, SCD, PPARD, THBD, MC4R, GCKR, NEUROD1, CYP2C9, SLC2A4, PPIG, NR3C1, TNFRSF11B, ENPP1, PTPN11, ALPG, ALPP, ALPL, USF1, HLA-DQA2, IL1B, APOA5, MTNR1B,
TXNL4B, PCSK2, POMC, DECR1, HLA-DQA1, CST3, PC, NPPA, IL18, ARHGEF11, LIPC, FBP1, SCARB1, OGT, CD36, MMP9, PTPN12, F3, TF, GSR, FUS, PTPRD, GAL, FTH1, SOST,
CSRNP2, ARL8A, TAS2R9, TGFB1, SUMO4, APOC2, CD40LG, FTL, TLR4, LYZL1, GIPR, FBXL20, CALCA, GSTM1, CS, HMGA1, GC, CACNB1, KNG1, PON2, STAP2, WFS1, ACP1, FADS2, NPY,
SLC5A4, CPB2, PTGIR, AGTR1, APOA4, UTS2, PKM, TRIB3, SULT2A1, F2, GANC, NR1H4, FADS1, FADS3, SCARB2, HP, PKLR, G6PD, CP, HPR, GSTT4, GSTT1, ARL15, SERPINF2, GSTA4,
KCND1, SCN2A, SOCS3, BDNF, ABCG1, MTTP, VDR, AOC2, LPIN1, HLA-C, HMX1, SLC30A10, KCNJ8, GSTA3, CCDC63, GSTA2, MUL1, PNLIP, RRAD, HLA-DRB1, GSTA1, SORBS1, SNAPIN, USP36, ADA,
ADIPOQ, NCKAP5L, SERPINC1, ERI1, GYG1, IGF2, PEA15, MLX, KCNJ3, TXNIP, ZNF208, UTS2R, AMY2A, ELMO1, IGFBP2, PRKAG3, CAPN5, ISL1, ESYT2, IL1RN, CPE, LPIN3, NPS, PLIN4, CHN2,
PNPLA2, IGLL5, DGAT1, CXCL10, MTOR, HMOX1, IL10, KCNJ12, GPBAR1, FN1, DLK1, KCNJ9, CORT, TLL1, ADRA2B, LEPROT, PPP1R2, PLA2G7, KCTD15, MMP2, OR10A4, NRF1, PNPLA3, PRDX4, GGT2P,
DMBX1, PCYOX1L, GNB1, HFE, TRO, TPO, SLC27A1, CD79A, FFAR4, DPP8, BCHE, KCNB1, VASP, STARD4, PGF, TRPC1, CPT2, PDE3B, GHR, SORCS1, PIK3CB, ASCL3, JUN, HACD2, ENPP5,
SLC9A1, PRRC2A, FLNA, HSD17B13, NEIL3, FGD1, ALG14, KCNA7, PCK2, PTPN3, GAPDH, LGTN, NOC2L, MYL1, PPP1CB, GANAB, ATP2A2, NFIA, PLIN5, MAPK8, ST3GAL4, PER1, CASP3, MPO, ANGPTL4,
GPR142, ACOT7, ADRB2, GNPDA2, ACE2, NFIB, ELMO2, SELENOS, CREM, CACNA1H, PTS, SLC22A1, SDC2, TOMM5, SLC47A1, SUDS3, ATF6, SLC27A6, CYBA, HRC, CHD9, SULF2, OMA1, FASN, CD4,
SLC22A2, RNF24, NUCB1, ALDH2, VEGFA, PLA2G1B, PAX4, IGF1R, CYP3A4, HLA-DQB1, LMX1A, APPL1, NUCB2, DSE, ACP3, MYNN, MN1, KCNG2, GRB14, VPS72, PSMA6, KCNJ15, PPBP, HRAS, ACTR3,
NR1H3, ADCY2, CLCN6, PSRC1, SPTLC3, ATP1B1, PER2, IGLV2-8, C1QTNF1, FOXP2, FOXJ2, ARL6IP5, ALPK3, DPP9, PRAP1, NDUFS3, SIM2, ATIC, CDK5, ATP10D, HACL2, BDH1, CD34, SLC5A1, GYS2,
SPP1, GSTP1, SIRT2, ANGPT2, CAMK4, PITPNC1, TAF5L, NR3C2, IGLV3-10, SLC9A8, ACTB, PLN, SELENBP1, NKAIN2, CACNB3, IGLV3-21, ANP32B, GH1, GNB3, CAVIN1, RNLS, BSCL2, ASRGL1, KIF5C, FOXO4,
ABCD4, PPP6R2, BAG4, OXCT1, MB, GPIHBP1, FFAR2, AVP, PIK3C2A, SLC35E2B, HLA-DRB4, ZBTB17, AADAT, HLA-DQB3, PTP4A1, PIDD1, SLC43A2, CYP11B2, KYAT1, FXN, MMACHC, NPB, C3, TNNI3, POMP,
CCR2, CAV1, KIF5A, ACAT1, MMAA, SLC22A12, HCAR2, SERPINA7, DYNLRB1, KCNK2
